epiphyseal dysplasia, multiple
Homo sapiens, Enrichr library OMIM Expanded

Set type: genes associated with a disease
Resource: http://www.omim.org/downloads

Genes (84):
- NR2F1 (nuclear receptor subfamily 2 group F member 1)
- CDX2 (caudal type homeobox 2)
- CDK1 (cyclin dependent kinase 1)
- LHCGR (luteinizing hormone/choriogonadotropin receptor)
- MATN3 (matrilin 3)
- GTF2B (general transcription factor IIB)
- CTNNB1 (catenin beta 1)
- PTGIR (prostaglandin I2 receptor)
- PLAG1 (PLAG1 zinc finger)
- MEN1 (menin 1)
- CXCR2 (C-X-C motif chemokine receptor 2)
- NHERF1 (NHERF family PDZ scaffold protein 1)
- GIPC1 (GIPC PDZ domain containing family member 1)
- THRA (thyroid hormone receptor alpha)
- HNF1B (HNF1 homeobox B)
- PTPRK (protein tyrosine phosphatase receptor type K)
- IQGAP1 (IQ motif containing GTPase activating protein 1)
- PPP2CA (protein phosphatase 2 catalytic subunit alpha)
- ADCY2 (adenylate cyclase 2)
- PRKACA (protein kinase cAMP-activated catalytic subunit alpha)
- KPNA2 (karyopherin subunit alpha 2)
- FOS (Fos proto-oncogene, AP-1 transcription factor subunit)
- BUB1 (BUB1 mitotic checkpoint serine/threonine kinase)
- PIK3R1 (phosphoinositide-3-kinase regulatory subunit 1)
- ARNT (aryl hydrocarbon receptor nuclear translocator)
- CREBBP (CREB binding lysine acetyltransferase)
- ADORA2A (adenosine A2a receptor)
- COMP (cartilage oligomeric matrix protein)
- GNAQ (G protein subunit alpha q)
- CGA (glycoprotein hormones, alpha polypeptide)
- HSP90AA1 (heat shock protein 90 alpha family class A member 1)
- APC (APC regulator of Wnt signaling pathway)
- COL9A3 (collagen type IX alpha 3 chain)
- DRD2 (dopamine receptor D2)
- AKAP13 (A-kinase anchoring protein 13)
- NFKB1 (nuclear factor kappa B subunit 1)
- CSNK2A1 (casein kinase 2 alpha 1)
- OPRD1 (opioid receptor delta 1)
- FUS (FUS DNA/RNA binding protein)
- CSNK2A2 (casein kinase 2 alpha 2)
- PTPRU (protein tyrosine phosphatase receptor type U)
- RELA (RELA proto-oncogene, NF-kB subunit)
- PPARA (peroxisome proliferator activated receptor alpha)
- ADCY5 (adenylate cyclase 5)
- GNAI2 (G protein subunit alpha i2)
- CREB1 (cAMP responsive element binding protein 1)
- CAV3 (caveolin 3)
- COL9A2 (collagen type IX alpha 2 chain)
- TSHB (thyroid stimulating hormone subunit beta)
- POU2F1 (POU class 2 homeobox 1)
- PTPN13 (protein tyrosine phosphatase non-receptor type 13)
- ADCY1 (adenylate cyclase 1)
- GNAS (GNAS complex locus)
- JAK2 (Janus kinase 2)
- CCND1 (cyclin D1)
- HMGA2 (high mobility group AT-hook 2)
- SLC26A2 (solute carrier family 26 member 2)
- ADRB2 (adrenoceptor beta 2)
- VIPR1 (vasoactive intestinal peptide receptor 1)
- HNF1A (HNF1 homeobox A)
- RGS18 (regulator of G protein signaling 18)
- DRD1 (dopamine receptor D1)
- EP300 (EP300 lysine acetyltransferase)
- JAK1 (Janus kinase 1)
- SMAD1 (SMAD family member 1)
- AHR (aryl hydrocarbon receptor)
- AIP (AHR interacting HSP90 co-chaperone)
- HDAC2 (histone deacetylase 2)
- LHB (luteinizing hormone subunit beta)
- CRHR1 (corticotropin releasing hormone receptor 1)
- CEBPA (CCAAT enhancer binding protein alpha)
- TFAP2A (transcription factor AP-2 alpha)
- PTK2 (protein tyrosine kinase 2)
- CTBP1 (C-terminal binding protein 1)
- CAV1 (caveolin 1)
- COL9A1 (collagen type IX alpha 1 chain)
- HNF4A (hepatocyte nuclear factor 4 alpha)
- STAT3 (signal transducer and activator of transcription 3)
- NCOR2 (nuclear receptor corepressor 2)
- TSHR (thyroid stimulating hormone receptor)
- IGF1R (insulin like growth factor 1 receptor)
- AXIN2 (axin 2)
- ARHGEF4 (Rho guanine nucleotide exchange factor 4)
- EGFR (epidermal growth factor receptor)
